Phenotype: increased femur compact bone thickness
Species: Mus musculus
Database: Mouse Genome Informatics, Mammalian Phenotype annotations of single-gene genotypes
Description: increased width of the superficial layer of compact bone at the midpoint of the femur
Identifier: MP:0013623
Synonyms: increased femur cortical bone morphology thickness; increased femur dense bone thickness; increased femur lamellar bone thickness
Parent terms: is a increased compact bone thickness; is a abnormal femur compact bone thickness

Genes whose perturbation gives this phenotype (7):
- Ezh2 (enhancer of zeste 2 polycomb repressive complex 2 subunit): Ezh2<em1Jiaf>/Ezh2<+> PMID:38015625
- Notum (notum palmitoleoyl-protein carboxylesterase): Notum<Gt(OST172035)Lex>/Notum<Gt(OST172035)Lex> PMID:30622831
- Ager (advanced glycosylation end product-specific receptor): Ager<tm1.1Arnd>/Ager<tm1.1Arnd> PMID:16403440
- Lrp4 (low density lipoprotein receptor-related protein 4): Lrp4<tm1.1Pg>/Lrp4<tm1.1Pg> PMID:28477420
- Spon1 (spondin 1, (f-spondin) extracellular matrix protein): Spon1<tm1Gdpa>/Spon1<tm1Gdpa> PMID:24875054
- Mir188 (microRNA 188): Mir188<em1Xhl>/Mir188<em1Xhl> PMID:25751060
- Rab33b (RAB33B, member RAS oncogene family): Rab33b<em1Rmr>/Rab33b<+> PMID:37359363
